Transcription factor: ZNF573 (zinc finger protein 573)
Species: Homo sapiens
Database: ChEA3 tissue library, lymphatic
Content: genes co-expressed with the factor in samples of this tissue

Co-expressed genes (300):
KRT18P31, PLEKHM3, YIPF4, ARIH1, ITFG2, NPIPB9, CCDC91, ERCC8, PRR4, SHPRH, AC002429.5, BCDIN3D, PUS7L, SP110, ZNF544, ATAD2B, TMEM209, ZNF790, USP8, AC000367.1, PA2G4P4, ZNF121, LDHAL6CP, RP11-478C6.2, ANKRD36C,
ZNF765, CCDC90B, LRRC37A16P, SPATA17, BAZ2B, CDC40, C11orf65, CTB-75G16.1, SLC24A2, ZNF81, NOTCH2NLA, TRIM13, DNAJC16, OSGEPL1, ST8SIA1, TNFRSF10A, GTF2IP13, AK9, SULT1C5P, CTD-2583A14.9, ZKSCAN7, GPR83, FRG1HP, AL513412.1, METTL25,
APOBEC3D, RHOXF2B, CEP43, ZNF493, EXOC8, ZNF808, ZNF566, HTN3, CACNA1A, BTBD7P1, WFDC11, ZNF701, CENPC, ZNF879, RP11-646I6.3, DNAJB14, BROX, RRN3P3, ULK4, ZNF100, MTMR8, DIS3L2, NCOR1, SLC5A2, ZNF407,
HS3ST1, ZNF33A, NTNG1, ZNF626, SLC60A2P1, MIDEAS, RP5-1021I20.4, SENP7, ZNF211, MTCYBP3, RP11-2H8.4, ARK2N, CICP14, CTD-3138B18.4, SEPTIN7P9, DCDC2B, VRK3, RP11-705C15.2, TATDN1P1, PAN3, WDFY2, B3GNT7, DMAC2L, NABP1, SHOX,
SENP5, STX17, ZNF141, RP11-38O23.4, AC008565.1, ZNF674, RPS6KA6, ZFP3, AL078584.1, AC092881.1, MAST4, LIN52, RP11-24B13.2, GUSBP2, SLC3A1, AC006509.7, ACTR3C, UBOX5, TTPAL, RP11-154D6.2, ZNF460, LEKR1, ZNF345, CD47, RHOF,
MIXL1, ANKRD44, GVINP1, TIMM23B, REV3L, RP11-124L9.2, KCNJ15, NEK8, INO80D, KRT18P57, ZNF671, PATE4, LRRC37A17P, CCDC141, HMGN1P14, PIGL, ZNF268, GIT2, LYPD4, WDR93, NUTM2G, ZKSCAN3, RBM4B, FNTAP2, WARS2,
SMG1P2, ZNF28, SCIN, RAB11FIP1, MYADML, BTN3A2, ATF7, WDR89, KLHL28, RP11-694O4.1, SLC25A48, ZNF66, BTBD9, ZNF845, ATF7IP, NEUROD2, ZNG1E, ZNF813, SCYL3, AMFR, GPALPP1, ZNF415, AC104978.1, CARMIL1, SMIM8,
MAML2, LRRC37B, ZNF333, GPR65, RP11-484L7.1, RRN3P2, KRT8P50, TTC5, ZNF302, RP11-271K11.5, MACC1, RP11-33B1.1, PDK1, CCDC170, NCBP3, RP11-10O17.1, ZNF233, GBP1P1, GTF2H5, RPL7AP60, PLEKHA3, ZNG1C, HIF3A, TNFSF13B, SMG1P1,
AP1G2, ZNF33B, INPP5B, CCDC148, CCR6, MARVELD2, RASGEF1B, AC068657.2, FBXO24, MLLT3, CCDC32, ZNF613, YWHAEP7, SPDYE1, PRSS3P1, ETF1P1, AC010412.1, AC022405.1, GPATCH2L, AC008072.1, ZNF525, RP11-265D19.6, LCMT2, ARHGAP15, FRG1JP,
KDM4C, GCC2, EEF1A1P32, ZNF880, ZNF836, NDUFAF4P4, SNX20, LRRC37A, KAT7, TMEM167A, MTND4P14, SPATA4, DIS3L, RTKN2, PMS2P9, RPS3AP46, REXO1L1P, DDHD1, EFCAB11, NCALD, DYRK2, TAC4, VTI1A, WIPF3, RP5-1099D15.1,
RP5-1163L11.2, KCNJ2, AC067945.3, IL27RA, AFF3, RP11-454F8.2, OR7M1P, TTC34, ZNF670-ZNF695, EEF1A1P3, ANKRD12, SPDYE5, PRMT2IP, RPSAP36, TSSK4, SVOP, HMBOX1, HTR5BP, TTC17, GANC, EPS15P1, USP10, TECRL, RP11-813P10.1, RPS4XP17,
ZNF304, TADA1, NOG, PRRG3, RP11-631M21.7, RP11-727F15.14, SLC25A1P5, KLLN, MED6, LIPH, MRLN, RP11-65N13.6, MYOG, NBPF9, NBPF2P, RP11-277I20.3, HSPE1P10, TMEM161B, LRTM1, CRB1, ZNF688, RP11-113I24.1, GUSBP1, GS1-124K5.2, EDDM3CP
